Gene class: Elevated expression in Spermatogenic cell types (cell type group) (part 3 of 6)
Species: Homo sapiens
Database: Human Protein Atlas

Genes, continued:
- FLAD1: (cell type enhanced, 126.0 nCPM)
- FLCN: (cell type enhanced, 15.7 nCPM)
- FLOT2: (group enriched, 353.8 nCPM)
- FMC1: (cell type enriched, 559.1 nCPM)
- FMR1NB: (cell type enriched, 648.3 nCPM)
- FNDC11: (cell type enriched, 1355.1 nCPM)
- FNDC4: (group enriched, 1056.9 nCPM)
- FNDC8: (cell type enriched, 3565.5 nCPM)
- FOXB1: (cell type enhanced, 36.1 nCPM)
- FOXE3 (forkhead box E3): (cell type enhanced, 3.4 nCPM)
- FOXL3: (cell type enriched, 613.6 nCPM)
- FOXN1: (cell type enhanced, 22.7 nCPM)
- FOXN4: (cell type enhanced, 10.7 nCPM)
- FOXR2 (forkhead box R2): (group enriched, 5.7 nCPM)
- FPGT-TNNI3K (FPGT-TNNI3K readthrough): (cell type enhanced, 1.3 nCPM)
- FRAT1: (cell type enhanced, 135.4 nCPM)
- FREY1: (cell type enriched, 436.4 nCPM)
- FRG2C: (cell type enriched, 40.2 nCPM)
- FRMD6 (FERM domain containing 6): (cell type enhanced, 769.2 nCPM)
- FRRS1L: (cell type enhanced, 234.9 nCPM)
- FSCB: (cell type enriched, 1312.7 nCPM)
- FSCN3: (cell type enriched, 4216.6 nCPM)
- FSD1 (fibronectin type III and SPRY domain containing 1): (cell type enhanced, 47.8 nCPM)
- FSIP2: (cell type enhanced, 396.9 nCPM)
- FSTL4: (cell type enhanced, 238.7 nCPM)
- FTCD: (group enriched, 184.2 nCPM)
- FTHL17: (cell type enriched, 17.3 nCPM)
- FTMT: (cell type enriched, 822.4 nCPM)
- FTSJ1: (cell type enhanced, 120.2 nCPM)
- FUNDC2: (cell type enriched, 2446.5 nCPM)
- FUZ: (cell type enriched, 3322.5 nCPM)
- FXR1: (cell type enriched, 2893.2 nCPM)
- FZD9: (cell type enhanced, 20.6 nCPM)
- FZR1: (cell type enriched, 307.9 nCPM)
- G2E3: (cell type enriched, 1181.9 nCPM)
- GAB4: (cell type enriched, 42.8 nCPM)
- GABBR2: (group enriched, 236.3 nCPM)
- GAGE1 (G antigen 1): (cell type enriched, 151.8 nCPM)
- GAGE10: (cell type enhanced, 9.9 nCPM)
- GAGE12B: (cell type enriched, 1.1 nCPM)
- GAGE12H: (cell type enriched, 5.7 nCPM)
- GAGE12J: (cell type enriched, 1.1 nCPM)
- GAGE2A: (cell type enriched, 498.9 nCPM)
- GALNT16: (cell type enhanced, 46.0 nCPM)
- GALNT8: (cell type enhanced, 141.1 nCPM)
- GALNTL5: (cell type enriched, 876.2 nCPM)
- GALP: (cell type enhanced, 1.7 nCPM)
- GALR3: (cell type enhanced, 3.2 nCPM)
- GAPDHS: (cell type enriched, 14190.3 nCPM)
- GARIN1A: (cell type enriched, 1098.4 nCPM)
- GARIN1B: (cell type enriched, 3032.4 nCPM)
- GARIN2: (cell type enriched, 432.0 nCPM)
- GARIN3: (cell type enriched, 1137.0 nCPM)
- GARIN4: (cell type enriched, 1546.5 nCPM)
- GARIN5A (golgi associated RAB2 interactor 5A): (cell type enriched, 4822.9 nCPM)
- GARIN5B: (cell type enriched, 16.2 nCPM)
- GARIN6: (cell type enriched, 746.5 nCPM)
- GATA4: (cell type enhanced, 23.3 nCPM)
- GBX1: (group enriched, 134.6 nCPM)
- GBX2: (group enriched, 3.6 nCPM)
- GCC1: (group enriched, 178.3 nCPM)
- GCM2: (group enriched, 2.7 nCPM)
- GCNA: (cell type enhanced, 84.6 nCPM)
- GDAP1L1: (cell type enhanced, 47.5 nCPM)
- GDPD1: (cell type enhanced, 112.4 nCPM)
- GDPD3: (group enriched, 706.0 nCPM)
- GDPD4: (cell type enriched, 127.1 nCPM)
- GDPD5: (cell type enhanced, 309.2 nCPM)
- GEMIN2 (gem nuclear organelle associated protein 2): (cell type enhanced, 64.8 nCPM)
- GEMIN4: (cell type enriched, 246.0 nCPM)
- GEMIN6: (cell type enriched, 286.9 nCPM)
- GET1: (cell type enhanced, 40.0 nCPM)
- GET3: (cell type enhanced, 293.0 nCPM)
- GFER: (cell type enhanced, 206.0 nCPM)
- GFI1B: (group enriched, 190.6 nCPM)
- GFRA2: (group enriched, 422.3 nCPM)
- GFRA3 (GDNF family receptor alpha 3): (group enriched, 34.5 nCPM)
- GFRA4: (group enriched, 5.1 nCPM)
- GFUS: (cell type enhanced, 241.4 nCPM)
- GGA1: (cell type enhanced, 304.6 nCPM)
- GGH: (cell type enhanced, 531.8 nCPM)
- GGN: (cell type enriched, 1224.5 nCPM)
- GGNBP2: (cell type enriched, 577.9 nCPM)
- GGPS1 (geranylgeranyl diphosphate synthase 1): (cell type enhanced, 884.2 nCPM)
- GGTLC1: (group enriched, 226.1 nCPM)
- GGTLC2: (cell type enriched, 55.3 nCPM)
- GHITM: (group enriched, 3986.8 nCPM)
- GID4: (cell type enriched, 1672.0 nCPM)
- GIGYF2: (cell type enhanced, 997.9 nCPM)
- GINM1: (cell type enhanced, 698.4 nCPM)
- GINS1: (cell type enhanced, 100.6 nCPM)
- GINS2: (group enriched, 246.7 nCPM)
- GINS3: (group enriched, 117.5 nCPM)
- GIT1: (cell type enhanced, 134.2 nCPM)
- GJA3 (gap junction protein alpha 3): (cell type enhanced, 8.5 nCPM)
- GJA8: (cell type enriched, 82.5 nCPM)
- GJC1: (cell type enhanced, 48.6 nCPM)
- GK2: (cell type enriched, 671.1 nCPM)
- GK3: (cell type enriched, 79.7 nCPM)
- GKAP1: (cell type enriched, 1878.8 nCPM)
- GLB1L (galactosidase beta 1 like): (cell type enriched, 191.8 nCPM)
- GLB1L3: (cell type enhanced, 25.0 nCPM)
- GLIPR1L1: (cell type enhanced, 503.2 nCPM)
- GLIPR1L2: (cell type enriched, 612.6 nCPM)
- GLRA3: (cell type enhanced, 42.0 nCPM)
- GLRX2: (cell type enriched, 2933.9 nCPM)
- GLT6D1: (cell type enriched, 45.0 nCPM)
- GLT8D1: (cell type enhanced, 228.5 nCPM)
- GLUL: (group enriched, 15525.6 nCPM)
- GMCL1: (cell type enhanced, 375.5 nCPM)
- GMCL2: (cell type enriched, 184.2 nCPM)
- GML: (group enriched, 69.0 nCPM)
- GMNC: (cell type enhanced, 63.9 nCPM)
- GMPR (guanosine monophosphate reductase): (cell type enhanced, 547.6 nCPM)
- GMPS: (cell type enhanced, 467.6 nCPM)
- GNB1L: (cell type enhanced, 43.7 nCPM)
- GNG14: (cell type enriched, 6.2 nCPM)
- GNG2: (cell type enhanced, 1785.1 nCPM)
- GNG3: (cell type enriched, 247.6 nCPM)
- GNL1: (cell type enhanced, 125.6 nCPM)
- GNPAT: (cell type enhanced, 214.1 nCPM)
- GNRH2: (cell type enhanced, 3.4 nCPM)
- GOLGA6A: (cell type enriched, 27.9 nCPM)
- GOLGA6B: (group enriched, 9.8 nCPM)
- GOLGA6C: (cell type enriched, 34.8 nCPM)
- GOLGA6D: (cell type enriched, 11.4 nCPM)
- GOLGA6L10: (cell type enriched, 85.3 nCPM)
- GOLGA6L2: (cell type enriched, 107.0 nCPM)
- GOLGA6L22: (cell type enriched, 18.1 nCPM)
- GOLGA6L24: (cell type enriched, 11.9 nCPM)
- GOLGA6L4: (group enriched, 7.5 nCPM)
- GOLGA6L6: (cell type enriched, 1.9 nCPM)
- GOLGA6L7: (cell type enriched, 174.9 nCPM)
- GOLGA6L9: (cell type enhanced, 6.5 nCPM)
- GOLGA8H: (cell type enhanced, 12.2 nCPM)
- GOLGA8J (golgin A8 family member J): (cell type enriched, 5.8 nCPM)
- GOLGA8K: (cell type enriched, 10.2 nCPM)
- GOLGA8M: (cell type enhanced, 4.6 nCPM)
- GOLGA8O: (cell type enhanced, 3.0 nCPM)
- GOLGA8S: (cell type enriched, 3.9 nCPM)
- GOLM1: (cell type enhanced, 513.4 nCPM)
- GON7: (cell type enriched, 88.2 nCPM)
- GORASP1: (cell type enhanced, 129.2 nCPM)
- GORASP2: (cell type enhanced, 639.8 nCPM)
- GOSR2: (cell type enhanced, 146.5 nCPM)
- GOT1L1: (cell type enriched, 92.0 nCPM)
- GPAA1: (cell type enhanced, 257.4 nCPM)
- GPANK1: (cell type enhanced, 95.8 nCPM)
- GPATCH11 (G-patch domain containing 11): (cell type enhanced, 106.4 nCPM)
- GPC2: (cell type enhanced, 42.3 nCPM)
- GPI: (cell type enriched, 1200.6 nCPM)
- GPN1: (cell type enhanced, 114.3 nCPM)
- GPN3: (cell type enhanced, 235.8 nCPM)
- GPR108: (cell type enhanced, 102.3 nCPM)
- GPR137: (cell type enriched, 1055.4 nCPM)
- GPR150: (cell type enhanced, 5.8 nCPM)
- GPR151: (cell type enhanced, 1.2 nCPM)
- GPR156: (cell type enhanced, 38.1 nCPM)
- GPR18: (cell type enriched, 301.2 nCPM)
- GPR19: (cell type enhanced, 29.3 nCPM)
- GPR26: (cell type enhanced, 1.8 nCPM)
- GPR45: (cell type enriched, 14.4 nCPM)
- GPR63: (cell type enhanced, 55.8 nCPM)
- GPR85: (group enriched, 200.7 nCPM)
- GPRC5B: (cell type enhanced, 325.9 nCPM)
- GPRC5D (G protein-coupled receptor class C group 5 member D): (cell type enhanced, 25.9 nCPM)
- GPRIN2: (cell type enhanced, 29.2 nCPM)
- GPS2: (cell type enhanced, 22.6 nCPM)
- GPT: (cell type enhanced, 95.6 nCPM)
- GPX4: (cell type enriched, 31242.1 nCPM)
- GPX5: (group enriched, 6.6 nCPM)
- GPX6: (group enriched, 5.8 nCPM)
- GRIFIN: (cell type enhanced, 1.0 nCPM)
- GRINA: (cell type enhanced, 756.4 nCPM)
- GRK4: (group enriched, 753.9 nCPM)
- GRK6: (cell type enhanced, 139.4 nCPM)
- GRM2: (group enriched, 3.4 nCPM)
- GRP: (cell type enhanced, 16.7 nCPM)
- GSC2 (goosecoid homeobox 2): (group enriched, 5.8 nCPM)
- GSG1: (cell type enriched, 19251.8 nCPM)
- GSK3A: (cell type enhanced, 15.4 nCPM)
- GSKIP: (cell type enhanced, 440.7 nCPM)
- GSPT2 (G1 to S phase transition 2): (cell type enriched, 328.7 nCPM)
- GSS: (cell type enhanced, 320.7 nCPM)
- GSTCD: (cell type enhanced, 311.7 nCPM)
- GSTK1: (cell type enhanced, 1578.4 nCPM)
- GSTM3: (cell type enriched, 6017.8 nCPM)
- GSTO2: (cell type enhanced, 559.6 nCPM)
- GSTT4: (cell type enriched, 235.5 nCPM)
- GSTZ1: (group enriched, 673.5 nCPM)
- GTF2A2: (cell type enriched, 2591.5 nCPM)
- GTF2F1: (cell type enriched, 672.9 nCPM)
- GTF2H5: (cell type enhanced, 494.9 nCPM)
- GTF3C2: (cell type enhanced, 206.3 nCPM)
- GTPBP10: (cell type enhanced, 135.2 nCPM)
- GTPBP8: (cell type enhanced, 151.0 nCPM)
- GTSE1: (cell type enhanced, 71.6 nCPM)
- GTSF1: (group enriched, 2935.0 nCPM)
- GTSF1L: (cell type enriched, 5894.4 nCPM)
- GUCA1ANB-GUCA1A: (cell type enriched, 164.5 nCPM)
- GYG1: (group enriched, 617.9 nCPM)
- H1-1: (group enriched, 95.8 nCPM)
- H1-6: (cell type enriched, 7.2 nCPM)
- H1-7: (cell type enriched, 7369.4 nCPM)
- H1-8: (group enriched, 119.4 nCPM)
- H2AB1: (cell type enriched, 65.4 nCPM)
- H2AC1: (cell type enriched, 681.1 nCPM)
- H2AJ: (cell type enhanced, 6091.5 nCPM)
- H2AL1Q: (cell type enriched, 692.7 nCPM)
- H2AL3: (cell type enriched, 115.3 nCPM)
- H2AP: (cell type enriched, 2063.3 nCPM)
- H2BW1: (cell type enriched, 6.9 nCPM)
- H2BW2: (cell type enriched, 14.9 nCPM)
- H3-5 (H3.5 histone): (cell type enriched, 230.8 nCPM)
- H3Y1 (H3.Y histone 1): (group enriched, 4.9 nCPM)
- H3Y2: (cell type enriched, 9.6 nCPM)
- H4C3: (cell type enhanced, 3643.3 nCPM)
- HABP4: (cell type enriched, 1345.3 nCPM)
- HAGH: (cell type enhanced, 429.4 nCPM)
- HAPSTR1: (group enriched, 1080.7 nCPM)
- HAPSTR2: (cell type enhanced, 5.8 nCPM)
- HARBI1: (group enriched, 110.2 nCPM)
- HAS2: (cell type enhanced, 111.4 nCPM)
- HASPIN: (cell type enriched, 34.1 nCPM)
- HAUS5: (cell type enriched, 119.3 nCPM)
- HAUS6: (cell type enhanced, 132.1 nCPM)
- HAUS8: (cell type enhanced, 58.5 nCPM)
- HBP1: (cell type enriched, 487.4 nCPM)
- HBQ1: (cell type enhanced, 49.1 nCPM)
- HBZ: (cell type enriched, 226.8 nCPM)
- HCAR1: (cell type enhanced, 13.6 nCPM)
- HCFC2: (cell type enriched, 334.5 nCPM)
- HCN4: (cell type enriched, 83.4 nCPM)
- HDAC11: (cell type enriched, 1214.6 nCPM)
- HDAC6: (cell type enhanced, 125.4 nCPM)
- HDGFL1: (cell type enriched, 3.9 nCPM)
- HDIP1: (cell type enhanced, 194.0 nCPM)
- HEATR4: (cell type enhanced, 164.6 nCPM)
- HEATR9: (cell type enriched, 7.9 nCPM)
- HECW1: (group enriched, 287.6 nCPM)
- HELLS: (cell type enhanced, 224.4 nCPM)
- HEMGN: (cell type enriched, 2277.6 nCPM)
- HEMK1 (HemK methyltransferase 1, mitochondrial release factors N(5)-glutamine): (cell type enriched, 221.6 nCPM)
- HENMT1: (group enriched, 181.4 nCPM)
- HERC5: (group enriched, 512.7 nCPM)
- HERPUD2: (cell type enriched, 984.6 nCPM)
- HES2: (cell type enhanced, 87.8 nCPM)
- HESX1: (cell type enhanced, 76.4 nCPM)
- HEXIM2: (cell type enhanced, 426.1 nCPM)
- HEY2: (cell type enhanced, 104.8 nCPM)
- HFM1: (cell type enhanced, 172.7 nCPM)
- HGFAC: (group enriched, 207.0 nCPM)
- HGH1: (cell type enhanced, 43.0 nCPM)
- HGS: (cell type enhanced, 230.9 nCPM)
- HHIPL2: (cell type enriched, 42.2 nCPM)
- HIC2 (HIC ZBTB transcriptional repressor 2): (cell type enhanced, 52.0 nCPM)
- HIGD2B: (cell type enriched, 41.4 nCPM)
- HINFP: (cell type enhanced, 69.2 nCPM)
- HINT3: (cell type enriched, 395.5 nCPM)
- HIP1: (cell type enhanced, 2445.9 nCPM)
- HIPK4: (cell type enhanced, 96.4 nCPM)
- HIRIP3: (cell type enhanced, 160.9 nCPM)
- HJURP: (cell type enhanced, 58.7 nCPM)
- HK1: (cell type enhanced, 1797.7 nCPM)
- HMGB4: (cell type enriched, 28225.0 nCPM)
- HMHB1: (cell type enriched, 4.1 nCPM)
- HMMR: (cell type enhanced, 171.3 nCPM)
- HMOX2: (cell type enriched, 2469.0 nCPM)
- HOATZ (HOATZ cilia and flagella associated protein): (group enriched, 310.9 nCPM)
- HOGA1: (cell type enhanced, 14.7 nCPM)
- HOMEZ: (group enriched, 355.9 nCPM)
- HOOK1: (cell type enriched, 1305.2 nCPM)
- HORMAD1: (cell type enriched, 771.5 nCPM)
- HORMAD2: (cell type enriched, 237.4 nCPM)
- HOXA3: (cell type enhanced, 92.4 nCPM)
- HOXA7: (cell type enhanced, 63.3 nCPM)
- HOXB1: (cell type enhanced, 2.5 nCPM)
- HOXC11: (cell type enhanced, 5.2 nCPM)
- HOXC13: (cell type enhanced, 2.1 nCPM)
- HOXC4 (homeobox C4): (group enriched, 55.3 nCPM)
- HOXC9: (cell type enhanced, 10.2 nCPM)
- HOXD8: (cell type enhanced, 166.0 nCPM)
- HPCA: (group enriched, 181.2 nCPM)
- HPRT1: (cell type enhanced, 300.3 nCPM)
- HPS1: (cell type enhanced, 26.3 nCPM)
- HROB: (cell type enhanced, 23.7 nCPM)
- HSBP1: (cell type enhanced, 854.2 nCPM)
- HSD3B7: (cell type enhanced, 49.0 nCPM)
- HSF2: (cell type enhanced, 120.9 nCPM)
- HSF2BP: (cell type enriched, 107.0 nCPM)
- HSF5: (cell type enriched, 135.2 nCPM)
- HSFX3: (cell type enriched, 112.5 nCPM)
- HSFX4: (cell type enriched, 133.5 nCPM)
- HSPA12B: (cell type enhanced, 31.5 nCPM)
- HSPA14: (cell type enhanced, 178.9 nCPM)
- HSPA1L: (cell type enhanced, 1.4 nCPM)
- HSPA2: (cell type enhanced, 716.2 nCPM)
- HSPA4L: (cell type enriched, 1609.1 nCPM)
- HSPB9 (heat shock protein family B (small) member 9): (cell type enriched, 1561.0 nCPM)
- HTR1E: (cell type enhanced, 78.1 nCPM)
- HTR5A: (group enriched, 21.6 nCPM)
- HTR7: (group enriched, 25.7 nCPM)
- HVCN1: (cell type enhanced, 217.4 nCPM)
- HYAL3: (cell type enriched, 435.9 nCPM)
- HYKK: (cell type enhanced, 51.7 nCPM)
- HYLS1: (group enriched, 136.4 nCPM)
- HYOU1: (cell type enhanced, 34.9 nCPM)
- IAH1: (group enriched, 756.6 nCPM)
- IBA57: (cell type enhanced, 48.1 nCPM)
- ICA1: (cell type enhanced, 1438.0 nCPM)
- IDH3G: (cell type enhanced, 443.8 nCPM)
- IER3IP1: (cell type enhanced, 40.8 nCPM)
- IFI27L1: (cell type enhanced, 279.1 nCPM)
- IFNL4: (cell type enhanced, 1.4 nCPM)
- IFRD1: (cell type enhanced, 108.6 nCPM)
- IFRD2: (cell type enhanced, 184.9 nCPM)
- IFT122: (cell type enhanced, 231.4 nCPM)
- IFT172: (cell type enhanced, 924.8 nCPM)
- IFT20: (cell type enhanced, 254.5 nCPM)
- IFT22: (cell type enriched, 2180.3 nCPM)
- IFT38: (cell type enhanced, 222.2 nCPM)
- IFT56: (cell type enhanced, 105.4 nCPM)
- IFT57: (cell type enriched, 3984.0 nCPM)
- IFT70A: (group enriched, 122.7 nCPM)
- IFT70B: (cell type enhanced, 30.3 nCPM)
- IFT74: (cell type enhanced, 425.8 nCPM)
- IFT81: (cell type enhanced, 243.9 nCPM)
- IFT88: (cell type enhanced, 375.3 nCPM)
- IFTAP (intraflagellar transport associated protein): (group enriched, 332.3 nCPM)
- IGDCC3: (cell type enhanced, 139.3 nCPM)
- IGF2BP1: (cell type enhanced, 60.5 nCPM)
- IGFBPL1: (cell type enhanced, 24.8 nCPM)
- IGFL2: (cell type enhanced, 7.2 nCPM)
- IGHMBP2: (cell type enhanced, 119.7 nCPM)
- IGHV1-24: (cell type enhanced, 2.3 nCPM)
- IGKV1D-13: (group enriched, 9.8 nCPM)
- IGKV6-21: (group enriched, 1.1 nCPM)
- IGKV6D-21: (cell type enriched, 44.0 nCPM)
- IGLL1: (group enriched, 274.4 nCPM)
- IGLV11-55: (cell type enriched, 7.4 nCPM)
- IGSF10: (cell type enhanced, 149.6 nCPM)
- IGSF11: (cell type enhanced, 633.3 nCPM)
- IGSF23: (cell type enhanced, 48.7 nCPM)
- IGSF9: (cell type enhanced, 52.8 nCPM)
- IHO1 (interactor of HORMAD1 1): (cell type enhanced, 424.7 nCPM)
- IK (IK cytokine): (cell type enhanced, 731.6 nCPM)
- IL13: (cell type enriched, 375.5 nCPM)
- IL13RA2: (group enriched, 354.7 nCPM)
- IL17D: (group enriched, 53.1 nCPM)
- IL21: (cell type enriched, 16.8 nCPM)
- IL23A: (cell type enhanced, 37.7 nCPM)
- IL25: (cell type enhanced, 1.9 nCPM)
- IL31: (cell type enhanced, 1.3 nCPM)
- IL37: (cell type enhanced, 3.1 nCPM)
- IL4I1: (group enriched, 124.3 nCPM)
- IL5: (cell type enhanced, 37.8 nCPM)
- IL5RA: (cell type enhanced, 37.7 nCPM)
- IL7: (cell type enhanced, 246.7 nCPM)
- ILRUN (inflammation and lipid regulator with UBA-like and NBR1-like domains): (cell type enhanced, 596.3 nCPM)
- INA: (cell type enhanced, 46.5 nCPM)
- INCA1: (cell type enriched, 512.8 nCPM)
- ING1: (cell type enhanced, 267.1 nCPM)
- INO80C (INO80 complex subunit C): (cell type enhanced, 88.9 nCPM)
- INPP1: (group enriched, 1284.7 nCPM)
- INPP5K: (group enriched, 612.1 nCPM)
- INSL6: (cell type enhanced, 142.0 nCPM)
- INSM2: (cell type enhanced, 5.1 nCPM)
- INSRR: (cell type enhanced, 24.6 nCPM)
- INTS11: (cell type enriched, 559.3 nCPM)
- IPO13: (group enriched, 157.4 nCPM)
- IPO5 (importin 5): (cell type enriched, 3125.4 nCPM)
- IQCC: (cell type enhanced, 22.3 nCPM)
- IQCE: (cell type enriched, 561.7 nCPM)
- IQCF1: (cell type enriched, 4488.3 nCPM)
- IQCF2: (cell type enriched, 3515.8 nCPM)
- IQCF3: (cell type enriched, 139.3 nCPM)
- IQCF5: (cell type enriched, 3724.7 nCPM)
- IQCF6: (cell type enriched, 516.8 nCPM)
- IQCH: (cell type enhanced, 222.6 nCPM)
- IQCJ: (group enriched, 40.3 nCPM)
- IQCM: (cell type enhanced, 231.1 nCPM)
- IQGAP3: (cell type enhanced, 40.3 nCPM)
- IQSEC2: (cell type enhanced, 111.7 nCPM)
- IQSEC3: (group enriched, 65.9 nCPM)
- IQUB: (cell type enhanced, 393.6 nCPM)
- IRGC: (cell type enriched, 3335.2 nCPM)
- IRGM: (cell type enhanced, 16.9 nCPM)
- IRX6: (cell type enhanced, 12.2 nCPM)
- ISCA1: (cell type enhanced, 896.4 nCPM)
- ISCU: (cell type enhanced, 1565.2 nCPM)
- ISG20L2: (cell type enriched, 5172.0 nCPM)
- ISLR2: (cell type enriched, 180.4 nCPM)
- ISOC2: (cell type enhanced, 316.6 nCPM)
- ISYNA1: (cell type enhanced, 381.6 nCPM)
- ITPKA (inositol-trisphosphate 3-kinase A): (cell type enriched, 300.6 nCPM)
- ITPR3: (cell type enhanced, 339.9 nCPM)
- ITPRIPL1: (cell type enriched, 241.7 nCPM)
- IZUMO1: (cell type enriched, 188.4 nCPM)
- IZUMO2: (cell type enriched, 853.5 nCPM)
- IZUMO3: (cell type enriched, 211.8 nCPM)
- IZUMO4: (cell type enriched, 4016.7 nCPM)
- JADE3: (cell type enhanced, 151.1 nCPM)
- JHY: (cell type enhanced, 132.3 nCPM)
- JKAMP: (cell type enhanced, 206.2 nCPM)
- JMJD4: (cell type enhanced, 331.7 nCPM)
- JPH3: (cell type enhanced, 62.8 nCPM)
- JPT1: (cell type enhanced, 2043.7 nCPM)
- JPT2: (cell type enhanced, 223.2 nCPM)
- JRKL: (cell type enriched, 327.0 nCPM)
- KARS1: (cell type enhanced, 394.5 nCPM)
- KASH5: (group enriched, 153.5 nCPM)
- KAT8: (cell type enhanced, 230.1 nCPM)
- KATNA1: (cell type enriched, 462.8 nCPM)
- KATNAL1: (cell type enhanced, 220.3 nCPM)
- KATNAL2: (cell type enhanced, 163.7 nCPM)
- KATNB1: (cell type enhanced, 135.2 nCPM)
- KBTBD13: (cell type enhanced, 7.3 nCPM)
- KBTBD3: (cell type enhanced, 115.2 nCPM)
- KCNA2: (cell type enhanced, 38.1 nCPM)
- KCNAB1: (cell type enhanced, 45.9 nCPM)
- KCNG1 (potassium voltage-gated channel modifier subfamily G member 1): (cell type enhanced, 34.6 nCPM)
- KCNH7 (potassium voltage-gated channel subfamily H member 7): (group enriched, 359.2 nCPM)
- KCNN1: (cell type enhanced, 14.2 nCPM)
- KCNQ2 (potassium voltage-gated channel subfamily Q member 2): (group enriched, 33.2 nCPM)
- KCNRG: (cell type enhanced, 29.0 nCPM)
- KCNU1: (group enriched, 112.2 nCPM)
- KCTD17: (cell type enhanced, 42.5 nCPM)
- KCTD19: (cell type enriched, 195.6 nCPM)
- KCTD7: (cell type enhanced, 19.2 nCPM)
- KDELR2: (cell type enriched, 486.9 nCPM)
- KDM4D: (cell type enriched, 244.9 nCPM)
- KHDRBS3: (cell type enhanced, 548.5 nCPM)
- KIAA0319: (cell type enhanced, 153.1 nCPM)
- KIAA0513: (cell type enhanced, 455.7 nCPM)
- KIAA0753: (cell type enhanced, 122.4 nCPM)
- KIAA1143: (cell type enriched, 198.6 nCPM)
- KIAA1586: (cell type enhanced, 135.0 nCPM)
- KIF11: (group enriched, 69.6 nCPM)
- KIF15 (kinesin family member 15): (group enriched, 142.3 nCPM)
- KIF17: (group enriched, 164.0 nCPM)
- KIF18A: (cell type enhanced, 94.6 nCPM)
- KIF1A: (cell type enhanced, 132.7 nCPM)
- KIF20A: (cell type enhanced, 17.1 nCPM)
- KIF20B: (cell type enhanced, 186.7 nCPM)
- KIF21B: (cell type enhanced, 157.0 nCPM)
- KIF23: (cell type enhanced, 60.8 nCPM)
- KIF24: (cell type enhanced, 68.1 nCPM)
- KIF2B (kinesin family member 2B): (cell type enriched, 817.0 nCPM)
- KIF2C: (cell type enriched, 3084.5 nCPM)
- KIF4B: (cell type enriched, 22.4 nCPM)
- KIF5A: (cell type enhanced, 60.3 nCPM)
- KIF5C: (cell type enhanced, 878.4 nCPM)
- KIF9 (kinesin family member 9): (group enriched, 1062.5 nCPM)
- KIFC1: (cell type enhanced, 18.6 nCPM)
- KIFC3: (cell type enhanced, 639.4 nCPM)
- KIRREL3: (group enriched, 412.7 nCPM)
- KIZ: (cell type enhanced, 290.4 nCPM)
- KLB: (cell type enhanced, 73.8 nCPM)
- KLF11: (cell type enhanced, 188.3 nCPM)
- KLF14: (cell type enhanced, 5.5 nCPM)
- KLF17: (cell type enriched, 249.4 nCPM)
- KLHDC3: (cell type enriched, 2541.6 nCPM)
- KLHDC9: (cell type enriched, 589.9 nCPM)
- KLHL10: (cell type enriched, 900.6 nCPM)
- KLHL11: (cell type enriched, 158.2 nCPM)
- KLHL12: (cell type enhanced, 146.5 nCPM)
- KLHL35: (cell type enhanced, 73.7 nCPM)
- KLHL7: (cell type enhanced, 757.5 nCPM)
- KLK11: (cell type enhanced, 531.4 nCPM)
- KLK15: (cell type enhanced, 17.6 nCPM)
- KLK5: (cell type enhanced, 351.6 nCPM)
- KNCN: (cell type enriched, 53.9 nCPM)
- KNL1: (cell type enhanced, 498.2 nCPM)
- KNSTRN: (cell type enriched, 939.6 nCPM)
- KNTC1: (cell type enhanced, 95.5 nCPM)
- KPNA2: (cell type enhanced, 1344.4 nCPM)
- KPNA5: (cell type enhanced, 386.6 nCPM)
- KRABD1 (KRAB domain containing 1): (cell type enriched, 5.6 nCPM)
- KREMEN2: (group enriched, 29.5 nCPM)
- KRT25: (cell type enriched, 13.1 nCPM)
- KRT26: (group enriched, 1.2 nCPM)
- KRT27: (cell type enhanced, 3.6 nCPM)
- KRT28 (keratin 28): (group enriched, 2.3 nCPM)
- KRT33A: (cell type enriched, 1.7 nCPM)
- KRT72: (cell type enriched, 111.4 nCPM)
- KRT73: (cell type enhanced, 1.4 nCPM)
- KRT74: (group enriched, 7.7 nCPM)
- KRT75: (cell type enhanced, 4.4 nCPM)
- KRT79: (group enriched, 3.9 nCPM)
- KRT82: (cell type enriched, 2.3 nCPM)
- KRT85: (cell type enriched, 31.1 nCPM)
- KRTAP19-8: (cell type enriched, 1.1 nCPM)
- KRTAP20-4: (group enriched, 2.0 nCPM)
- KRTAP21-2: (cell type enriched, 8.4 nCPM)
- KRTAP5-10 (keratin associated protein 5-10): (cell type enhanced, 3.5 nCPM)
- KRTAP5-7 (keratin associated protein 5-7): (group enriched, 7.4 nCPM)
- KRTAP5-9: (cell type enriched, 10.1 nCPM)
- KXD1: (cell type enhanced, 236.1 nCPM)
- L1TD1: (group enriched, 129.9 nCPM)
- LACTB2: (cell type enhanced, 666.3 nCPM)
- LAMP1: (cell type enhanced, 1055.2 nCPM)
- LAPTM4A: (cell type enhanced, 1853.3 nCPM)
- LARP1B: (cell type enhanced, 744.6 nCPM)
- LARP6: (cell type enhanced, 481.3 nCPM)
- LAS1L: (cell type enhanced, 235.2 nCPM)
- LASP1: (cell type enhanced, 1082.0 nCPM)
- LBHD2: (cell type enhanced, 8.5 nCPM)
- LCA5L: (cell type enriched, 1581.2 nCPM)
- LCE1A: (cell type enriched, 1.1 nCPM)
- LCE3A: (cell type enhanced, 3.5 nCPM)
- LCE5A: (group enriched, 1.0 nCPM)
- LCMT2: (cell type enhanced, 26.0 nCPM)
- LCTL: (cell type enhanced, 15.6 nCPM)
- LDHAL6B: (cell type enriched, 197.2 nCPM)
- LDHC: (cell type enriched, 4060.8 nCPM)
- LECT2: (group enriched, 152.1 nCPM)
- LEFTY2: (cell type enhanced, 1.0 nCPM)
- LEKR1: (cell type enhanced, 226.7 nCPM)
- LELP1: (cell type enriched, 39637.1 nCPM)
- LEMD1 (LEM domain containing 1): (cell type enriched, 6870.8 nCPM)
- LENG1: (cell type enhanced, 92.9 nCPM)
- LETM2: (cell type enhanced, 131.6 nCPM)
- LGALS8: (cell type enhanced, 345.0 nCPM)
- LHPP: (cell type enhanced, 297.8 nCPM)
- LHX4: (group enriched, 160.8 nCPM)
- LHX6: (cell type enriched, 368.2 nCPM)
- LIAS: (cell type enhanced, 153.9 nCPM)
- LIAT1: (cell type enriched, 310.8 nCPM)
- LIG3: (cell type enhanced, 121.0 nCPM)
- LIM2: (cell type enhanced, 1.4 nCPM)
- LIN28A: (cell type enriched, 111.0 nCPM)
- LIN7B: (cell type enhanced, 108.4 nCPM)
- LIN9: (cell type enhanced, 72.4 nCPM)
- LINC02203: (cell type enriched, 21.5 nCPM)
- LIPE: (group enriched, 403.3 nCPM)
- LIPJ: (group enriched, 85.4 nCPM)
- LIPT1: (cell type enhanced, 2.8 nCPM)
- LIPT2: (cell type enhanced, 79.6 nCPM)
- LITAFD: (cell type enriched, 328.3 nCPM)
- LKAAEAR1: (cell type enriched, 890.3 nCPM)
- LLPH: (cell type enhanced, 181.8 nCPM)
- LMBR1L: (cell type enhanced, 271.3 nCPM)
- LMNB2: (cell type enhanced, 310.2 nCPM)
- LMNTD1: (cell type enhanced, 225.1 nCPM)
- LMNTD2: (cell type enriched, 114.8 nCPM)
- LMO1: (group enriched, 121.7 nCPM)
- LNP1: (group enriched, 243.0 nCPM)
- LNPK: (cell type enhanced, 305.1 nCPM)
- LOC122319696: (cell type enriched, 8.3 nCPM)
- LOC122394732: (cell type enriched, 82.8 nCPM)
- LOC730098: (cell type enriched, 2680.2 nCPM)
- LOXHD1: (cell type enriched, 1054.5 nCPM)
- LPAR6: (cell type enhanced, 442.5 nCPM)
- LPGAT1: (cell type enhanced, 640.1 nCPM)
- LPIN1: (group enriched, 3297.6 nCPM)
- LPIN3: (cell type enhanced, 291.3 nCPM)
- LRFN4: (cell type enhanced, 45.1 nCPM)
- LRIT1 (leucine rich repeat, Ig-like and transmembrane domains 1): (group enriched, 53.0 nCPM)
- LRP11: (cell type enhanced, 68.6 nCPM)
- LRR1: (cell type enriched, 345.6 nCPM)
- LRRC18: (group enriched, 10.4 nCPM)
- LRRC20: (cell type enhanced, 91.0 nCPM)
- LRRC24: (cell type enhanced, 114.6 nCPM)
- LRRC27: (cell type enriched, 1552.2 nCPM)
- LRRC28: (cell type enhanced, 635.9 nCPM)
- LRRC34: (group enriched, 264.6 nCPM)
- LRRC36: (cell type enhanced, 295.0 nCPM)
- LRRC37A: (cell type enhanced, 32.6 nCPM)
- LRRC37A2: (cell type enhanced, 29.2 nCPM)
- LRRC37B: (cell type enhanced, 110.0 nCPM)
- LRRC39: (group enriched, 281.5 nCPM)
- LRRC3B: (cell type enhanced, 133.0 nCPM)
- LRRC3C: (cell type enhanced, 7.4 nCPM)
- LRRC43: (cell type enhanced, 64.3 nCPM)
- LRRC46: (group enriched, 305.5 nCPM)
- LRRC51: (cell type enriched, 3297.4 nCPM)
- LRRC52: (cell type enriched, 235.3 nCPM)
- LRRC56: (cell type enriched, 111.7 nCPM)
- LRRC57: (cell type enhanced, 12.1 nCPM)
- LRRC63: (cell type enhanced, 129.6 nCPM)
- LRRC69: (cell type enhanced, 100.7 nCPM)
- LRRC71: (cell type enriched, 969.3 nCPM)
- LRRC72: (cell type enriched, 196.7 nCPM)
- LRRC73: (cell type enriched, 457.8 nCPM)
- LRRC74A: (cell type enriched, 186.0 nCPM)
- LRRC8C: (cell type enriched, 9.5 nCPM)
- LRRC9: (group enriched, 251.2 nCPM)
- LRRCC1: (cell type enriched, 389.0 nCPM)
- LRRD1: (cell type enriched, 11.9 nCPM)
- LRRIQ1: (group enriched, 607.5 nCPM)
- LRRIQ3 (leucine rich repeats and IQ motif containing 3): (group enriched, 474.9 nCPM)
- LRRIQ4: (cell type enriched, 67.2 nCPM)
- LRTM3: (cell type enriched, 1551.4 nCPM)
- LRTOMT: (cell type enhanced, 25.8 nCPM)
- LRWD1: (cell type enriched, 1786.0 nCPM)
- LSM14B: (cell type enriched, 901.7 nCPM)
- LSM4 (LSM4 homolog, U6 small nuclear RNA and mRNA degradation associated): (cell type enhanced, 1064.5 nCPM)
- LSMEM1: (cell type enhanced, 38.7 nCPM)
- LSMEM2: (cell type enriched, 500.6 nCPM)
- LTN1: (cell type enhanced, 326.6 nCPM)
- LURAP1: (group enriched, 509.9 nCPM)
- LUZP4: (cell type enriched, 45.5 nCPM)
- LVRN: (cell type enhanced, 123.3 nCPM)
- LY6G6C: (group enriched, 8.0 nCPM)
- LY6K: (cell type enhanced, 419.0 nCPM)
- LY6S: (cell type enriched, 2.5 nCPM)
- LYAR: (cell type enriched, 1609.5 nCPM)
- LYL1 (LYL1 basic helix-loop-helix family member): (group enriched, 1265.1 nCPM)
- LYLDT1: (cell type enriched, 4342.9 nCPM)
- LYPD4 (LY6/PLAUR domain containing 4): (cell type enriched, 1505.5 nCPM)
- LYPD5: (group enriched, 158.5 nCPM)
- LYPD6 (LY6/PLAUR domain containing 6): (cell type enriched, 409.4 nCPM)
- LYPLA1: (cell type enhanced, 1093.6 nCPM)
- LYRM1: (cell type enriched, 779.3 nCPM)
- LYRM7: (cell type enriched, 345.9 nCPM)
- LYSMD2: (cell type enhanced, 173.8 nCPM)
- LYZL1 (lysozyme like 1): (cell type enriched, 586.0 nCPM)
- LYZL2: (cell type enriched, 783.8 nCPM)
- LYZL4: (cell type enriched, 374.5 nCPM)
- LYZL6: (cell type enriched, 270.7 nCPM)
- LZIC: (cell type enhanced, 345.7 nCPM)
- LZTFL1: (cell type enhanced, 355.8 nCPM)
- M1AP: (cell type enhanced, 87.6 nCPM)
- MAD1L1: (cell type enhanced, 133.8 nCPM)
- MAD2L1: (cell type enhanced, 152.2 nCPM)
- MAD2L2: (cell type enriched, 941.4 nCPM)
- MAEL: (cell type enriched, 1466.1 nCPM)
- MAFG (MAF bZIP transcription factor G): (cell type enhanced, 162.7 nCPM)
- MAGEA1 (MAGE family member A1): (cell type enriched, 43.0 nCPM)
- MAGEA11 (MAGE family member A11): (group enriched, 48.3 nCPM)
- MAGEA3: (cell type enriched, 55.1 nCPM)
- MAGEA4: (cell type enriched, 223.0 nCPM)
- MAGEA6 (MAGE family member A6): (cell type enriched, 44.0 nCPM)
- MAGEA9: (cell type enriched, 2.2 nCPM)
- MAGEA9B: (cell type enriched, 48.3 nCPM)
- MAGEB1: (group enriched, 17.9 nCPM)
- MAGEB10: (cell type enriched, 12.6 nCPM)
- MAGEB16 (MAGE family member B16): (group enriched, 17.0 nCPM)
